NRDC (Homo sapiens): relations recorded in MSigDB transcription factor motif sets

NRDC has its expression controlled by CREB1; EGR1; EGR2; EGR3; EGR4; ELK1; ETS1; JUN; NFE2; PAX4; SP1; TFAP4; VDR.